P10.a
Caenorhabditis elegans, WormBase anatomy annotations

descendent cell of P10, anterior

Identifier: WBbt:0006886
Parent terms: is a post-embryonic cell

Genes expressed here (6):
- pig-1 (Maternal embryonic leucine zipper kinase): uncertain, WBPaper00027680
- ceh-6 (Homeobox protein ceh-6): WBPaper00004617
- mab-5 (Homeobox protein mab-5): WBPaper00001798
- cki-1 (Cyclin-dependent kinase inhibitor 1): WBPaper00003201
- nlp-26 (Neuropeptide-Like Protein): WBPaper00059670
- ref-2 (Zinc finger transcription factor ref-2): WBPaper00005355
